Organism: Homo sapiens
Source: Harmonizome dataset ESCAPE Omics Signatures of Genes and Proteins for Stem Cells
Set type: PubMedID
Association: gene-PubMedID associations by PubMedID of publication reporting gene signature
Measurement: association by data aggregation

Positive association (1024):
ADGRG1, MATN4, PATL2, BOLA1, SCG3, OPN4, ZNF433, ADAMTS19, OR4C11, CHST15, HHIPL1, NLRP10, REM2, DCLK1, TMEM184A, FAM13C, TMEM106A, ADAD1, MACROD2, ADSS1, TTC7A, HMGN5, RFX6, IL7R, SPHKAP,
LYPD6B, OCLN, DBNDD1, CDHR5, ZNF354A, RCAN2, SLC5A8, VDR, TFAP2D, GPSM1, BHLHE40, SESN3, C2orf72, JAKMIP2, PTPN22, FRMD7, KIF17, MAML3, ZMYND8, ACSL6, SACM1L, CACNG6, DNAJB8, PDZRN3, PGCKA1,
JCHAIN, ANTXR1, CBLL1, NKPD1, TRIM50, PPP1R36, TEAD3, RASSF5, SMARCA1, TERB1, LHX1, TDRD5, CNTNAP2, TSHB, EFCAB9, FAM181A, CPNE7, MARK1, PRDM13, NPTXR, LYPD6, KCNF1, OR2G6, PEX5L, CDH10,
ARFGEF3, AADAC, SPON1, MEIS1, IL15RA, MAP3K15, PAIP1, RGS7BP, FHIP1A, CLXN, DTNA, ILDR2, KIAA0408, CDKL4, PPP1R12B, ATP2C2, TMCC3, GATA3, PTGDS, CHN2, HSBP1L1, ANKRD9, LGR5, BATF3, ATXN1,
CYP4X1, AFP, MNX1, ZFP62, CNKSR3, TMEM141, HES2, GLIS1, IGFBP5, RASGRF2, OTX1, HS3ST4, C3orf80, NARF, PROK2, ENTPD2, ELK4, SHISA3, TADA1, CD300E, CTHRC1, TCF23, CMPK2, ALKAL1, AHRR,
ANGPTL8, ZBTB33, GPR173, MCOLN3, JAM3, GBE1, SEMA7A, NUDT15, C6orf141, GRK3, DENND2D, TMED6, KCNA1, ADGRL2, IL12RB1, RAB15, TPO, GABRA4, PWWP3B, BMPR1A, FSTL1, SUSD4, FGF5, DSG1, EPHA1,
SGCE, CLDN4, CBFA2T3, HSD17B7, SAG, MOB3B, THRB, NHS, CD200R1L, TAL1, GAL3ST4, BST2, SCARA5, BRINP1, KCNE5, WSCD1, INSR, TRIB2, TXNDC17, SPO11, SPACA1, TNFRSF13B, ADH7, USP9Y, CYP27A1,
DLK1, LDOC1, MARVELD2, ZDHHC14, BCL2L15, NDP, ATP1B2, MEG3, RUNX2, GHR, ZNF618, RFPL4B, ABLIM3, IGSF10, ATP11C, TRIM23, PLS3, GRIN3A, AIF1L, CBLN2, AGGF1, PVALB, SYT12, CALCR, HAPLN4,
DYNC1I1, CRYGC, PRICKLE2, STAC3, EFNB2, F2R, GPR137C, OLFM1, HTR5BP, RBFOX1, LAG3, KDM4C, SAMD4A, SLC22A5, SLC25A41, MST1R, NXPE4, PTGER4, WDR17, IL1RAP, CCL19, ESR1, FFAR4, UGT8, PSD3,
ZSWIM4, WNT3, SHB, RFX4, HBQ1, ALOX5, IRGM, TBX22, TDRKH, ST6GALNAC5, B3GNT4, GPM6A, HAS2-AS1, DNAJC28, LHX2, PHACTR3, ADM, ADPGK, LRRC10, FOXG1, SMARCA2, CNTN1, REC8, RAB32, CFAP299,
NPR3, ADGRG4, ZNF202, SLC2A4, DUSP14, ZNF521, GALNT3, SNX7, CIB2, TRIM52, KIF27, LMO2, SLC11A2, SETD7, MATN3, CCDC28A, FAM162B, SOX6, SLC2A6, CALCRL, CRB3, PDHX, USP25, ADGRV1, ALOX5AP,
AADACL2, SLC16A3, CYP4F12, ARID5A, TBX15, EBF1, PIP4K2A, ENKUR, HAS2, SYCP2, DNASE1, GALNT16, UCP1, ARHGAP18, RAB39A, PROB1, TM6SF1, AMZ1, IQGAP2, GAS2, PRPH2, HOXA9, NKAIN3, MEF2C, KIF1A,
FLVCR1, ADAM8, GRIK4, TREML1, TNNC2, LYSMD3, TAL2, STPG3, RBM46, SLC24A1, PRKAR2B, PRSS16, CALN1, DTX4, PRR18, SP8, DPP6, DLX5, MOS, POGLUT3, CENPF, ALX1, LRRN1, CCDC6, PLXNA3,
GCGR, PKIA, TMEM98, HIVEP2, DENND1B, CTDSPL, DNAJB3P, ATP8A2, PPM1E, FOXF2, ITGB6, ZCCHC12, NR2E3, SLC6A14, RGS8, OLFML2A, FYTTD1, HLF, ZIC1, FIGLA, EML1, PIK3R3, KISS1R, LHX9, OBI1,
BRSK2, SEL1L3, PUM3, ATP1A4, SLC30A10, SPMIP4, TBX21, CCDC177, SLC25A31, CCR6, BICD1, IFNG, CASK, RNF212, ID1, APBA1, LYPD3, TMED5, NAT8, TRIO, OPRL1, TMEM229A, RASL12, CYTL1, TH,
TNP2, SVOP, REP15, CD6, PPP1R3D, PDZRN4, TPH1, IGFBP1, LMO4, SPOCK1, RESP18, CCDC38, GAST, PAK3, COXFA4L2, CXCL14, MIAT, GDF5, USP29, NXF2, ENTREP3, FZD6, SUSD1, INSM1, GNG12,
NXPH1, P2RY2, BAIAP2L2, SCRN1, NXPE3, SLC9A2, CD59, C1QL2, CEBPE, IL17RE, TLCD3B, ZDHHC19, CCKBR, GPRIN2, HMGCLL1, LYL1, OVOL2, MCC, CTH, ITIH5, LRRC8E, RASGEF1B, TMEM144, PLLP, ART1,
TCAF1, DLX6, CD79A, CIMAP3, PCDH18, LANCL3, ISM1, HIGD1A, PLEKHN1, KIF21A, LRRC4, ARSB, SLC28A3, KYNU, FLT1, CNTNAP3, PPBP, TBX18, GPHN, PROX1, LRATD2, RGMA, VWDE, KIF6, LGALS7,
CDC50B, STK32B, PPP1R3G, TENT5D, LTC4S, NR4A2, CCDC24, BEND5, CPNE6, ZCCHC13, PKIB, GDF10, PPP1R3B, KCNT1, DISP2, STRIP2, MSX1, CACNB2, ARHGEF5, GRHL1, NPHP3, TNFAIP8, HOXC9, C1orf21, CGN,
TREML4, RSPH10B2, TMEM54, JPH1, FAM131A, CA7, SESTD1, NREP, CITED4, HBE1, NSD3, TRIM46, HRC, SFMBT1, EGFR, TINAGL1, MMD, KIAA1755, LRRC75B, SVIP, NKD2, ID3, EPB41, ARPP21, FTCD,
FAM131B, ZIC2, KDM4D, KCNG1, BEND7, C10orf53, FOXC1, KDM6B, RAD51AP2, MEI4, FCGBP, PLAC8, ANO5, NT5E, MEI1, GNAO1, DNAH2, PTPN18, PCLO, MEX3B, CLDN3, RBM15, CD96, NUDT7, TMC7,
SEMA3C, RGS2, PDE4B, PTPN20, LRP4, PRDM8, FAM217B, HECW2, IRS4, SLITRK3, MFSD2A, PCSK9, ZCCHC18, NR2F1, C2CD4D, NLRP4, GPR156, PWWP2B, GDF1, ADAM10, CBLC, KCNA6, MAPRE2, SYCP3, EPHB1,
BAIAP2L1, PNMA8A, AREG, MERTK, OR8D1, ID4, SPINK2, PARP8, FOXC2, TRPC3, MYOZ3, BTRC, PIP5KL1, C16orf86, TAFA5, TRIM15, BHLHE22, CA14, SLC6A3, PIGN, FRMD5, HTR3A, NBEAL1, SNAI2, PROM1,
LDB2, TBC1D8B, FAM3B, CNN1, IGSF11, DCHS1, SLCO3A1, ID2, ADRA2A, VRK2, ARMCX2, EGFL6, PDE5A, DHRS3, DOC2A, CFAP57, MAP7D3, FAM13A, DSEL, RERG, POGK, FAM171B, SLC25A53, STXBP5, TTC9,
TMEM217, GLRB, DLL4, IGDCC4, DENND4A, MYO1D, CPM, FST, RSPH9, SIX3, ZNF560, MPDZ, CDHR4, TIMM21, APLN, CXCL5, LRRC3, RASSF6, DYDC2, MFSD6, SH3RF2, BATF, EMX2, TAC4, SERTAD4,
PLEKHG1, LPIN1, SOX11, PKNOX2, STK32A, EFCAB11, BTN1A1, IFT70A, C6orf15, MEIOC, GLIPR1, CLIC5, PHOX2A, ASB1, AGTR1, GABRA5, SSBP2, MATCAP2, MAL2, ZFHX3, MGST1, THBS4, CLDN1, KCNIP3, PFN2,
SOS2, KCTD16, STX11, B3GLCT, HIVEP1, RIBC2, ADAMTS17, ARFGEF1, TMEM207, SLC9A7, DOCK10, ELL3, CYSLTR1, HMX3, CLHC1, SLC67A2, BRDT, SALL2, MARVELD3, SPOCK3, CCNE2, NR1I3, ABHD13, VAX2, CLDN23,
HIGD1B, NPAS1, SLITRK4, LSM11, FUCA2, GRIA3, ENDOU, OTUD7A, FRAS1, NKX3-1, UHMK1, SYTL4, ZNF846, FIGN, CAP2, BAALC, PROZ, CTSC, SPTSSA, TGFA, ADAMTS3, LY6G6F, FGD2, RNF19B, RNASE2,
ASCL2, SYNDIG1L, DCN, ZYX, TAC1, MEIS2, CLCA4, IGSF1, CPB1, DUSP8, CALD1, ITGA1, CACNA1G, ARL4C, DNAH1, DMRTA1, TTC12, KLHL23, OAT, DPY19L1, PPHLN1, C1QTNF2, TARM1, BMPR1B, CDKN1C,
SETBP1, TOX3, TSPAN12, ZFP36L2, TBKBP1, SLC35D3, GJA3, PHKG1, KATNAL2, HSPA1B, SORBS2, RNF144A, CHRNB1, IHO1, SLITRK5, SLC10A4, IL18, NR3C1, EPPK1, UBTD2, GLRA2, MTHFD2L, MYCBPAP, IFRD1, PCDH1,
COL11A1, IGF2-AS, VAT1L, KCNG3, NT5DC1, TTC21B, ELL2, CYLD, SYNM, CXCL12, SLC16A11, CORO2A, TSPAN7, PADI6, SELENOV, EGR2, ARHGEF4, FGG, CCDC149, C2CD4A, SDR42E1, UBE2B, EPHX4, TRANK1, DACH2,
NR1H3, FGF13, ARHGAP6, GALNT14, WIPF3, ECRG4, CHST1, RNF128, SYT13, NMU, ZNF467, LIF, ARHGEF3, IL10, PLSCR4, CLDN6, AADAT, MYOCD, THAP2, SCAI, KCNJ3, PTCHD4, GSAP, MPP3, SEPHS1,
PRRG1, JPH2, GTF2A1L, STOX2, IKZF1, CD8A, SACK1E, PFN3, ZFAND4, MAFB, STAU2, SPZ1, TRIM61, PALS1, SLC35D4, TCF12, PSTPIP2, PROM2, STK17B, ARHGAP22, LAMA4, FRMD3, DEPDC7, RASSF4, DLG3,
IL20RA, TNFRSF8, ARHGAP24, GABRA3, DNMT3A, SDC2, SH3RF1, COL14A1, ARMCX3, KCNS2, COLEC12, TEX12, BAHCC1, OPHN1, ADAMTS5, MOSPD1, TSGA10IP, STK26, FXYD1, ISL2, DDHD1, SPRYD7, SCN2A, PDZK1IP1, DNMT3B,
BCL11A, PLAAT1, VSX2, DOCK9, RND3, SERPINA11, RGS9BP, ITGA8, FOXD1, AMER2, CLVS2, DEFA5, HTR1B, HRH3, PRKCE, CASTOR2, ERBB2, ROPN1, SH2D3C, ABHD3, TMEM114, PPP2R2B, PTPRT, MAST4, KCNQ4,
BTNL9, NPC1L1, KREMEN2, CDC14A, PRKAR1B, LCN8, TCIM, MFAP2, TFAP2A, CAMK2D, SH2D1A, CLDN7, EPPIN, WARS2, DSPP, SPRY3, SEMA6A, RIC3, HJV, AGXT, GGT7, INKA1, SSH1, OGFRL1, LOC728763,
MASP1, NSG2, LPP, EMILIN3, PNLIP, ELN, HSPA4L, BAZ1A, NKD1, ATOH1, LMBRD2, MPPED1, ORAI1, PER2, SLC49A3, DOCK8, UNKL, ERV3-1, NFE2L3, L3HYPDH, LACC1, ULK2, TRMT9B, SH3BGRL2, COCH,
DLX2, HOXD1, DHCR7, ITPRIPL2, CACNA2D2, ZNF608, VIL1, ACP1, TMEFF2, LRTOMT, SLC22A25, SPIB, CCDC82, TUT4, HOXC6, FBXL20, CARMIL1, FGL2, ADRA2B, MRC2, KCNK1, CRYBA1, GLI3, IRX3, CSMD2,
ADH1A, BAHD1, HOXD13, FAM241A, RIMS4, MSL3, COMTD1, GAREM1, NAT8B, SHOC2, ISL1, WT1, RUNX1T1, SLC5A7, CEACAM19, MPP4, POPDC3, SERTM1, MMEL1, ZFX, FAM110C, SLC38A5, KANK1, FLT4, UPK3BL1,
RBP7, SREK1, CRISPLD1, FEZF2, PRRG3, CPED1, SPIN2A, CDH11, TNFRSF13C, SACK1F, PRAP1, TNFSF13B, KCNJ9, BACH2, LATS1, SYT17, CFTR, FARP1, ZMAT1, SORT1, DZANK1, PENK, ZSWIM6, RASGRP4, SNCA,
STXBP1, EFR3B, LRRC63, PDLIM3, CRYGN, DEXI, BNIP3, TEX26, CYP39A1, LYPD1, ELOVL3, SNAP29, IRF6, CHRDL1, LPCAT2, ACER1, GRIP1, QSER1, GREB1, SLC17A6, BOLL, ITGB3BP, IRX5, TMEM238

Negative association (534):
AARD, ABCB1, ABI3, ACOXL, ACSBG2, ADAMTS14, ADGRD1, ADGRE5, ADH4, ADIPOQ, ADORA1, ADRB3, AFDN, AJM1, AK7, AKAIN1, ALOX12P2, AOAH, AP3B2, APLP1, APOD, APOLD1, AQP3, AQP9, ARL6IP5,
ASNS, ASPA, ASPSCR1, ATF4, ATP6V0A4, ATP9A, ATXN7L3, BABAM2, BCAT1, BCL3, BDKRB2, BLNK, BMP4, BNC2, BRIP1, BSN, C17orf67, C1QTNF9, C22orf15, C5orf46, C8A, C9orf152, CABP2, CALML4, CAMK2A,
CAPNS1, CAV1, CCDC154, CCDC185, CCDC3, CCDC70, CCL7, CCND3, CD37, CD38, CD83, CDC42EP2, CDC42EP4, CDH17, CDK5R2, CDKN1B, CDRT4, CDV3, CDYL2, CEACAM1, CFAP144P1, CFAP161, CFAP206, CFAP410, CFAP45,
CFAP74, CHMP4C, CHST5, CIB4, CKMT2, CLDN11, CLNK, CLPS, CLTB, CNGA3, COBL, COL13A1, COL24A1, COL5A2, COL9A2, COL9A3, COLEC11, COTL1, CPNE5, CRYGD, CSPG5, CTNNA1, CXCL17, CYLC2, CYP2S1,
DDN, DGKE, DGLUCY, DIDO1, DLGAP3, DMGDH, DMTN, DNAH17, DNAI7, DNAJB12, DNAJC6, DPP4, DSC1, DTD2, DUSP29, E2F2, EDN1, EDN2, EFCAB5, EMP1, EPHA2, EPHX2, EPOP, ESRRB, ETV4,
EXTL1, FAAP100, FABP3, FAM169BP, FAM170B, FAM234B, FANCD2OS, FAT3, FBXL7, FBXO11, FBXO15, FCGR2B, FCRLB, FEZ1, FGD3, FGF10, FGF17, FGF18, FGR, FOXO4, FRAT1, FRK, FRZB, FXYD4, FZD8,
G0S2, GABRA2, GABRG1, GABRQ, GAD1, GALNT6, GAS2L2, GBP3, GCK, GCNT3, GDF15, GDPD2, GIMAP7, GJB1, GJB3, GJB4, GJB5, GLI1, GLI2, GMNN, GNAI2, GNPDA1, GPC2, GPR83, GPRC5A,
GPX4, GRHL3, GRID2, GRIN2D, GRIP2, GSTA1, GSTA3, H1-1, H1-4, H1-5, H2AC13, H2BC15, H2BC3, HAL, HBEGF, HES3, HESX1, HHIP, HMCES, HOXC11, HOXC4, HOXD11, HPGD, HS6ST3, HSPB1,
IDH2, IDUA, IFI44, IFIT1, IGF1, IGF2BP1, IGFALS, IL13RA1, IL17B, IL25, IL6ST, ILDR1, INHBB, IQGAP1, IRAK2, ITGA11, ITGA9, ITGB7, ITPKA, ITPR3, JAK3, JAM2, JCAD, JUNB, KAT6A,
KAT6B, KCNH8, KCNJ12, KCNK16, KCNK5, KCNS3, KDELR3, KDR, KHDC3L, KIF26A, KIRREL2, KIT, KLF2, KLF4, KLF5, KLHL35, KRT16, KRT17, KRTAP6-1, LAMA1, LCE3B, LCTL, LDLRAD2, LEFTY2, LHX8,
LIM2, LIPH, LIX1, LMTK2, LPAR1, LRRC15, LRRC18, LRRC2, LRRN2, LTB, LTB4R, LURAP1, LY6G5C, LY6G6D, LY6G6E, LYST, MACF1, MANBA, MCAM, MEOX1, MEP1B, MIEF2, MIER2, MINAR2, MKS1,
MLANA, MLH3, MMP11, MMRN2, MOB3C, MOBP, MOK, MOV10, MOXD2P, MRAS, MS4A7, MSC, MT-ATP8, MT-CO3, MT-ND3, MTMR11, MTNR1B, MYBL2, MYBPC1, MYH13, MYL11, MYL7, MYO1F, MYO1G, MYO3A,
MYOM2, MYOT, N4BP3, NANOG, NANOS3, NAPSA, NCAM1, NEUROG3, NF2, NFIX, NFKBID, NFKBIE, NGFR, NID1, NID2, NKX2-6, NKX6-1, NKX6-3, NLRC3, NOSTRIN, NOTCH4, NPHS1, NPPA, NPPB, NPR1,
NPY, NR5A2, NRG2, NTN1, OAS1, OC90, OLIG3, ONECUT1, OPLAH, OR12D2, OR1I1, OR4C13, OR4D6, OR8K1, OSM, PAPPA, PARVB, PAX3, PAX8, PCDHA6, PCDHA8, PCDHAC1, PCDHGA8, PDE8A, PDK4,
PDZK1, PECAM1, PFKP, PGA5, PIM1, PIPOX, PISRT1, PIWIL2, PLA1A, PLA2G4E, PLCD1, PLEKHF1, PLPPR5, PLXDC1, PMCH, POU4F1, POU4F2, POU5F1, POU6F1, PPP1R27, PRDM1, PRDX1, PRG4, PROKR1, PRPF19,
PRR14L, PRRT3, PRRX1, PRUNE2, PSAP, PTAR1, PTCH1, PTCH2, PTF1A, PTGS1, PTOV1, PVT1, PYGL, RAB27A, RAD23A, RALY, RAPGEF3, RAPGEF4, RARRES1, RASD1, RASD2, RBM24, RBM47, RCSD1, RFX2,
RIPOR2, RIPPLY1, RLBP1, RMRP, RNF125, RNF213, ROBO4, RPIA, RPL10A, RPL18A, RPL26, RPLP2, RPP25, RRAS, RSPO2, RUFY3, RUSC2, RYR3, SAA2, SALL4, SCAF1, SCGB1C1, SCGB3A1, SCN3A, SEC61G,
SEMA4B, SEMA5A, SEMA6C, SERPINE1, SERPINH1, SESN2, SFRP1, SGMS2, SH3GL2, SH3TC1, SIDT2, SIGLEC5, SLC15A1, SLC16A5, SLC19A3, SLC25A12, SLC28A1, SLC28A2, SLC29A1, SLC29A3, SLC30A2, SLC37A1, SLC39A4, SLC44A1, SLC52A3,
SLC66A2, SLC6A5, SLC6A7, SLC6A8, SLCO4C1, SMAD9, SMARCD3, SMYD1, SNORA62, SOCS2, SOX2, SPARCL1, SPATS1, SPIC, SRXN1, ST8SIA1, STARD8, STAT5A, STMN1, STMN3, STON2, STYXL2, SUSD2, SYT10, SYT6,
TAF15, TAGLN3, TATDN2, TBC1D10B, TBC1D9, TBX3, TCEA2, TCEA3, TDH, TESC, TEX35, TFEB, TFF3, TFPI, TGFBI, TLX2, TMEM45B, TMEM64, TMPRSS11D, TMPRSS5, TMSB4X, TNFRSF25, TPBGL, TPT1P1, TRH,
TRH-GTG1-6, TRIM25, TRIM28, TRIM47, TRIML1, TRIML2, TRPS1, TSPAN17, TTC9B, TUBB3, TWNK, TYRO3, UBE2DNL, UBTF, ULK1, USP46, USP48, UTRN, VSIG2, VSTM5, VWA5B1, VWF, WDFY2, WNT3A, ZBTB38,
ZC3H12A, ZC3H6, ZCWPW1, ZFP42, ZFYVE1, ZNF146, ZNF710, ZNRF4, ZP3

Set: mRNA_POU5F1_19796622
Study: PMID:19796622
